regulation of nematode larval development (GO:0061062)
Caenorhabditis elegans, WormEnrichr library GO Biological Process GeneRIF

Set type: genes linked to the term through PubMed papers that mention both

Genes (163):
acn-1, age-1, agef-1, ain-1, ain-2, alg-1, alr-1, apl-1, arf-5, asd-2, atfs-1, atp-2, bir-1, brc-1, cdc-25.1, cdc-25.2, cebp-1, che-3, cki-1, clk-2, cpz-1, crn-7, ctbp-1, cut-1, daf-12,
daf-16, daf-2, daf-28, daf-4, daf-6, daf-9, dbl-1, dcap-1, dcap-2, dgn-1, efl-1, egl-17, egl-18, egl-30, egl-43, elo-5, elo-6, elt-1, elt-6, emr-1, end-1, end-3, exc-7, feh-1, glp-1,
glr-1, gpa-12, gtl-2, hbl-1, hlh-17, hpl-1, hpl-2, hsd-1, hsf-1, hut-1, ina-1, ins-18, ins-4, ire-1, kin-20, klf-3, lec-10, lem-2, let-23, let-418, let-526, let-7, lgg-1, lgg-2, lim-7,
lin-12, lin-14, lin-23, lin-26, lin-28, lin-29, lin-35, lin-39, lin-4, lin-42, lin-46, lon-8, mab-10, mau-2, mbr-1, meg-1, meg-2, mig-2, mir-241, mir-35, mir-84, mls-1, mpk-1, mrp-1, nhr-23,
nhr-25, nhr-31, nhr-40, nhr-49, nhr-60, nhr-67, nhr-8, nipi-3, nlp-22, nos-1, nos-2, nos-3, nuc-1, ocr-2, oig-1, osm-3, pab-1, pab-2, peb-1, pek-1, pha-4, pop-1, pps-1, pros-1, pst-1,
pst-2, pyp-1, rict-1, rnt-1, rpl-37A, rps-14, sax-3, sbp-1, sea-2, sel-7, skn-1, srbc-64, srbc-66, sup-26, sym-1, sys-1, tax-4, tbc-2, tim-1, tmc-1, tra-1, ubr-5, unc-101, unc-37, unc-40,
unc-52, unc-85, vgln-1, vha-20, vrk-1, wdr-5.1, wrm-1, wrn-1, wrt-5, wts-1, xbp-1, xrn-2, zmp-2
